Gene set: THRB-AS1
Species: Homo sapiens
Database: Enrichr library lncHUB lncRNA Co-Expression
Set type: genes whose expression correlates most with the named gene across public RNA-seq samples
Resource: https://amp.pharm.mssm.edu/lnchub/

Genes (100):
- ACAT1 (acetyl-CoA acetyltransferase 1)
- ACSS3 (acyl-CoA synthetase short chain family member 3)
- ADAMTSL1 (ADAMTS like 1)
- AMPD3 (adenosine monophosphate deaminase 3)
- ARL6 (ARF like GTPase 6)
- ATP6AP2 (ATPase H+ transporting accessory protein 2)
- ATP6V0A4 (ATPase H+ transporting V0 subunit a4)
- ATP6V0D2 (ATPase H+ transporting V0 subunit d2)
- ATP6V1A (ATPase H+ transporting V1 subunit A)
- ATP6V1B1 (ATPase H+ transporting V1 subunit B1)
- ATP6V1G3 (ATPase H+ transporting V1 subunit G3)
- AUH (AU RNA binding methylglutaconyl-CoA hydratase)
- AVPR1A (arginine vasopressin receptor 1A)
- BSND (barttin CLCNK type accessory subunit beta)
- CA12 (carbonic anhydrase 12)
- CLCNKB (chloride voltage-gated channel Kb)
- CLDN8 (claudin 8)
- CLNK (cytokine dependent hematopoietic cell linker)
- CNTNAP5 (contactin associated protein family member 5)
- CR1L (complement C3b/C4b receptor 1 like)
- DEFB1 (defensin beta 1)
- DMRT2 (doublesex and mab-3 related transcription factor 2)
- DUSP15 (dual specificity phosphatase 15)
- EBF2 (EBF transcription factor 2)
- ERP27 (endoplasmic reticulum protein 27)
- FGF9 (fibroblast growth factor 9)
- FOXI1 (forkhead box I1)
- FOXI2 (forkhead box I2)
- GABARAPL1 (GABA type A receptor associated protein like 1)
- GALNT17 (polypeptide N-acetylgalactosaminyltransferase 17)
- GCOM1 (GCOM1, MYZAP-POLR2M combined locus)
- GPAT3 (glycerol-3-phosphate acyltransferase 3)
- GPRC6A (G protein-coupled receptor class C group 6 member A)
- HEPACAM2 (HEPACAM family member 2)
- HSD11B2 (hydroxysteroid 11-beta dehydrogenase 2)
- INSYN1 (inhibitory synaptic factor 1)
- KATNAL2 (katanin catalytic subunit A1 like 2)
- KIF13B (kinesin family member 13B)
- KIF21A (kinesin family member 21A)
- KLHL3 (kelch like family member 3)
- KLK15 (kallikrein related peptidase 15)
- KRTAP5-8 (keratin associated protein 5-8)
- LAMB4 (laminin subunit beta 4)
- LIN7A (lin-7 cell polarity scaffold A)
- LOC107983987 (small integral membrane protein 34B)
- LRIT3 (leucine rich repeat, Ig-like and transmembrane domains 3)
- LRRC14B (leucine rich repeat containing 14B)
- MINDY2 (MINDY lysine 48 deubiquitinase 2)
- MOB1B (MOB kinase activator 1B)
- MUC20 (mucin 20, cell surface associated)
- MYO1H (myosin IH)
- MYRIP (myosin VIIA and Rab interacting protein)
- MYZAP (myocardial zonula adherens protein)
- NNT (nicotinamide nucleotide transhydrogenase)
- NR3C2 (nuclear receptor subfamily 3 group C member 2)
- NSUN7 (NOP2/Sun RNA methyltransferase family member 7)
- OGDHL (oxoglutarate dehydrogenase L)
- OR1L8 (olfactory receptor family 1 subfamily L member 8)
- OXCT1 (3-oxoacid CoA-transferase 1)
- PACRG (parkin coregulated)
- PLA2G4F (phospholipase A2 group IVF)
- PLCG2 (phospholipase C gamma 2)
- PLCL2 (phospholipase C like 2)
- PPARGC1A (PPARG coactivator 1 alpha)
- PPM1L (protein phosphatase, Mg2+/Mn2+ dependent 1L)
- PRKAG2 (protein kinase AMP-activated non-catalytic subunit gamma 2)
- PTGER3 (prostaglandin E receptor 3)
- PVALB (parvalbumin)
- PXK (PX domain containing serine/threonine kinase like)
- RCAN2 (regulator of calcineurin 2)
- RHBG (Rh family B glycoprotein)
- RNF152 (ring finger protein 152)
- RTP2 (receptor transporter protein 2)
- SCIN (scinderin)
- SDHD (succinate dehydrogenase complex subunit D)
- SLC16A7 (solute carrier family 16 member 7)
- SLC43A2 (solute carrier family 43 member 2)
- SLC4A1 (solute carrier family 4 member 1 (Diego blood group))
- SMIM34 (small integral membrane protein 34)
- SNTB1 (syntrophin beta 1)
- STAP1 (signal transducing adaptor family member 1)
- STPG2 (sperm tail PG-rich repeat containing 2)
- SYT10 (synaptotagmin 10)
- SYT17 (synaptotagmin 17)
- TANGO2 (transport and golgi organization 2 homolog)
- TBC1D1 (TBC1 domain family member 1)
- TBC1D14 (TBC1 domain family member 14)
- TFCP2L1 (transcription factor CP2 like 1)
- THRB (thyroid hormone receptor beta)
- THSD7A (thrombospondin type 1 domain containing 7A)
- TIMD4 (T cell immunoglobulin and mucin domain containing 4)
- TMEM116 (transmembrane protein 116)
- TMEM213 (transmembrane protein 213)
- TMEM255A (transmembrane protein 255A)
- TMEM33 (transmembrane protein 33)
- TMEM38A (transmembrane protein 38A)
- TMEM61 (transmembrane protein 61)
- TRIM50 (tripartite motif containing 50)
- TSPAN5 (tetraspanin 5)
- ZDHHC23 (zDHHC palmitoyltransferase 23)
